# BIOCARTA_RHODOPSIN_PATHWAY

Organism: Rattus norvegicus
Source: MSigDB C2, Enrichment Map gene sets
Note: members projected from human orthologs

Genes (7):
Pde6a Sag Rcvrn Slc25a22 Grk1 Pde6b Rho
